Organism: Homo sapiens
Source: Harmonizome dataset GO Biological Process Annotations
Set type: biological process
Association: gene-biological process associations from curated gene annotations
Measurement: association by literature curation

Genes (13):
TAF9, TAF9B, ZNF385A, TRIAP1, KDM1A, SIRT1, BCL2L12, CD74, CD44, MIF, ING2, ELL3, MUC1

Gene list: negative regulation of intrinsic apoptotic signaling pathway in response to dna damage by p53 class mediator
Any process that stops, prevents or reduces the frequency, rate or extent of intrinsic apoptotic signaling pathway in response to DNA damage by p53 class mediator. (Gene Ontology, GO_1902166)
Link: http://amigo.geneontology.org/amigo/term/GO:1902166
